Joubert Syndrome 16
Homo sapiens, Alliance of Genome Resources disease annotations

A Joubert syndrome characterized by molar tooth sign on brain imaging, oculomotor apraxia, variable coloboma, and rare kidney involvement that has material basis in homozygous mutation in the TMEM138 gene on chromosome 11q.

Identifier: DOID:0110985
Synonyms: JBTS16; TMEM138-RELATED CONDITION
Parent terms: is a Joubert syndrome
Evidence codes: IAGP association of genotype and phenotype

Associated genes (1):
- TMEM138 (transmembrane protein 138): implicated, IAGP
